Organism: Mus musculus
Source: miEAA, miRTarBase mature

microRNAs (1):
mmu-miR-155-5p

microRNA set: Ccnh
